Organism: Danio rerio
Source: FishEnrichr library GO Biological Process GeneRIF Predicted zscore
Set type: genes predicted for the term from their co-expression with genes already linked to it

Genes (75):
- hgfa (hepatocyte growth factor a)
- cdh2 (cadherin 2, type 1, N-cadherin (neuronal))
- sec31a (SEC31 homolog A, COPII coat complex component)
- serpinh1b (serpin peptidase inhibitor, clade H (heat shock protein 47), member 1b)
- cdkn1ca (cyclin dependent kinase inhibitor 1Ca)
- yap1 (Yes1 associated transcriptional regulator)
- fzd7a (frizzled class receptor 7a)
- efnb2b (ephrin B2b)
- gpc4 (glypican 4)
- nog1 (noggin 1)
- foxc1b (forkhead box C1b)
- fzd2 (frizzled class receptor 2)
- jam3b (junctional adhesion molecule 3b)
- mdka (midkine a)
- wnt5b (wingless-type MMTV integration site family, member 5b)
- lamb1a (laminin subunit beta 1a)
- amotl2a (angiomotin like 2a)
- col18a1a (collagen type XVIII alpha 1 chain a)
- vclb (vinculin b)
- gli2a (GLI family zinc finger 2a)
- wls (Wnt ligand secretion mediator)
- vangl2 (VANGL planar cell polarity protein 2)
- fgfr2 (fibroblast growth factor receptor 2)
- sulf1 (sulfatase 1)
- foxc1a (forkhead box C1a)
- selenon (selenoprotein N)
- dld (deltaD)
- arf1 (ARF GTPase 1)
- lama1 (laminin subunit alpha 1)
- prpf8 (pre-mRNA processing factor 8)
- hes1 (hes family bHLH transcription factor 1)
- rock2a (rho-associated, coiled-coil containing protein kinase 2a)
- creb3l2 (cAMP responsive element binding protein 3 like 2)
- epha4a (eph receptor A4a)
- spry4 (sprouty homolog 4 (Drosophila))
- crabp2a (cellular retinoic acid binding protein 2, a)
- notch3 (notch receptor 3)
- ror2 (receptor tyrosine kinase-like orphan receptor 2)
- fgfr1a (fibroblast growth factor receptor 1a)
- smo (smoothened, frizzled class receptor)
- qkia (QKI, KH domain containing, RNA binding a)
- zeb1b (zinc finger E-box binding homeobox 1b)
- ybx1 (Y box binding protein 1)
- tpm4a (tropomyosin 4a)
- inppl1a (inositol polyphosphate phosphatase like 1a)
- smarca4a (SWI/SNF related BAF chromatin remodeling complex subunit ATPase 4a)
- ajuba (ajuba LIM protein)
- plod1a (procollagen-lysine, 2-oxoglutarate 5-dioxygenase 1a)
- gata5 (GATA binding protein 5)
- ism1 (isthmin 1)
- ackr3b (atypical chemokine receptor 3b)
- id1 (inhibitor of DNA binding 1, HLH protein)
- hoxd4a (homeobox D4a)
- akt2 (AKT serine/threonine kinase 2)
- ephb4b (eph receptor B4b)
- cemip2 (cell migration inducing hyaluronidase 2)
- fgf3 (fibroblast growth factor 3)
- cdon (cell adhesion associated, oncogene regulated)
- shhb (sonic hedgehog signaling molecule b)
- gata6 (GATA binding protein 6)
- cad (carbamoyl-phosphate synthetase 2, aspartate transcarbamylase, and dihydroorotase)
- smad1 (SMAD family member 1)
- slit3 (slit homolog 3 (Drosophila))
- fermt2 (FERM domain containing kindlin 2)
- gli2b (GLI family zinc finger 2b)
- pcdh18b (protocadherin 18b)
- boc (BOC cell adhesion associated, oncogene regulated)
- frem1b (Fras1 related extracellular matrix 1b)
- myh10 (myosin, heavy chain 10, non-muscle)
- greb1 (growth regulating estrogen receptor binding 1)
- krt8 (keratin 8)
- dusp6 (dual specificity phosphatase 6)
- fbn3 (fibrillin 3)
- gas6 (growth arrest specific 6)
- pard6gb (par-6 family cell polarity regulator gamma b)

Gene list: hyaluronan biosynthetic process (GO:0030213)
